Zscan5b (zinc finger and SCAN domain containing 5B)
Mus musculus, ChIP-Atlas target genes

Method: ChIP-seq peaks within 1 kb of the transcription start site, averaged over public experiments; at most 1,000 genes are listed

Genes ranked by mean peak score (5):
- Asmt (acetylserotonin O-methyltransferase)
- Sspn (sarcospan)
- H4c8 (H4 clustered histone 8)
- Oasl1 (2'-5' oligoadenylate synthetase-like 1)
- Ilf2 (interleukin enhancer binding factor 2)
